Organism: Homo sapiens
Source: Enrichr library Rummagene transcription factors
Set type: gene sets mined from supplementary tables of open-access papers
Resource: https://rummagene.com/

Genes (987):
AASDH, ABAT, ABCA7, ABI2, ACAA2, ACAP3, ACOT12, ACSL3, ACSS2, ACTA1, ACTB, ACVR2A, ADAMTS17, ADAMTS9, ADAMTSL2, ADAR, ADCY1, ADCYAP1, ADGRB1, ADRA2A, AGO2, AGPAT3, AGRN, AHNAK, AKAP8,
AKAP8L, AKIRIN2, AKT3, ALG10, ALG10B, ALKAL2, ALOX5, ALPG, ALPI, ALPP, AMN, ANAPC5, ANGEL2, ANKRD33B, ANKRD6, ANKRD60, ANKRD7, ANKS6, ANO1, ANO6, ANO9, ANP32A, ANP32CP, AOAH, AP4S1,
APOL1, APOL2, ARC, ARHGAP35, ARHGEF10, ARID3A, ARTN, ASH1L, ASIC4, ASMT, ASTN1, ATF1, ATG12, ATOH1, ATP11A, ATP2B4, ATP4A, ATP4B, ATRX, ATXN2, ATXN2L, AUP1, AZIN1, B3GNT6, B3GNT7,
B4GALNT4, BAIAP2L2, BANF2, BBC3, BCAT2, BCL11B, BCL3, BCO1, BDH1, BDNF, BFSP2, BICRA, BIN1, BIRC8, BLK, BLOC1S4, BLVRA, BMF, BNIP5, BOP1, BORA, BRD10, BRD2, BRINP3, BRSK1,
BRSK2, BSPRY, BTBD2, BTRC, C1QB, C1QTNF12, CACNA1D, CACNA1H, CACNA2D2, CADM2, CALM3, CAMK1D, CAMKMT, CAMSAP1, CAND1, CANT1, CAPN1, CAPN12, CARM1, CARTPT, CASTOR2, CASTOR3P, CAT, CBX8, CCDC106,
CCDC127, CCDC200, CCDC33, CCDC40, CCDC47, CCDC57, CCDC9, CCK, CCL25, CCND1, CCNJ, CCSER1, CCT8L1P, CCT8L2, CD19, CD226, CD300A, CDAN1, CDC42BPA, CDC42BPB, CDH16, CDH18, CDH4, CDH9, CDK14,
CDK18, CEACAM21, CELF3, CELSR1, CELSR3, CEP128, CEP63, CEP68, CEP72, CERS4, CERT1, CFAP418, CFAP54, CFD, CFH, CGA, CHAC1, CHD1L, CHD3, CHD8, CHDH, CHML, CHMP2A, CHRM3, CHSY1,
CIAO3, CILP2, CISD3, CITED4, CLDN1, CLDN14, CLIP3, CLN6, CMBL, CMKLR1, CNNM2, CNST, COA8, COG2, COL20A1, COL22A1, COL23A1, COL24A1, COL4A1, COL6A1, COL8A2, COLEC11, COMMD1, COMMD10, COX20,
CPSF3, CPT2, CRCP, CREB3L3, CRIP2, CRP, CSF2RA, CSMD3, CSNK1A1, CSNK2A1, CSNK2A3, CSPP1, CTBP2, CTCFL, CTDSP1, CTDSPL, CTNND2, CTXN1, CUL3, CUL7, CWH43, CXCL1, CXCL2, CXCL3, CXCR4,
CYB561D2, CYP26A1, CYP2S1, CYSRT1, DCLK2, DDT, DDTL, DDX18, DDX5, DEFB109B, DEFB115, DEK, DENND1B, DENND4A, DEPDC1, DESI2, DGKB, DHX9, DICER1, DIO3, DIP2B, DIPK2A, DLG2, DLGAP2, DMRTA1,
DMRTC1, DMRTC1B, DNAH14, DNAI7, DNAJB12, DNAJB14, DNAJC24, DNTTIP1, DOK1, DRAM1, DRC11, DRC9, DSG1, DTX4, DUS3L, DUSP23, DYNC1I2, DYSF, E2F4, EAPP, EBF1, EDIL3, EEA1, EEF1A1, EEF1A1P5,
EEF1A2, EFNA3, EFNA5, EFNB3, EGFLAM, EGLN3, EIF2D, EIF3E, EIF4A1, EIPR1, EN1, ENAH, ENC1, ENGASE, ENTREP2, EPB41L5, EPC2, EPHA3, EPHA6, ERICH5, ERO1B, ESRP1, ESYT2, ETV3, EVA1C,
EYA4, FAM161A, FAM184A, FAM20C, FAM227A, FAM236A, FAM236B, FAM236D, FAM3C, FANCC, FARSB, FAT1, FBXO15, FCGR2A, FGFR4, FIBCD1, FKBP5, FKTN, FLOT1, FLVCR2, FMN1, FRG1, FRG2, FRG2B, FRG2C,
FRMD4B, FRS2, FTCD, FZD1, FZD9, GADD45A, GAL, GAL3ST2, GALC, GALNT2, GATA6, GCM1, GCNT1, GDF6, GET4, GINS2, GLI2, GLIS1, GLT6D1, GMPPB, GNG4, GOLGA7B, GPHB5, GPNMB, GPR132,
GRAMD1A, GRAMD2A, GRAP, GRAPL, GRHL2, GRK5, GRM2, GRM3, GSG1L, GTF2B, H1-2, H1-3, H2AC20, H2AC4, H2AC8, H3-3A, H3-5, H3C13, H3C14, H3C15, H4C1, H4C11, H4C12, H4C13, H4C14,
H4C15, H4C16, H4C2, H4C3, H4C4, H4C5, H4C6, H4C8, H4C9, H6PD, HADH, HAS2, HAUS3, HAUS6, HECTD2, HEXB, HFM1, HGSNAT, HHIPL2, HIP1, HIVEP1, HK3, HM13, HMGA2, HMGN2,
HNRNPF, HOMER3, HRNR, HSD17B10, HSD17B11, HSD17B3, IAH1, ICE1, IER5, IER5L, IGF2, IGSF9, IKBKE, IL3RA, IL6R, IL6ST, ILDR1, ING3, INHBB, INO80D, INSC, INSIG1, INTS1, INTS6, IQGAP2,
IRF4, IRX4, ISG20, ITGAM, ITGB1BP1, ITIH2, ITIH5, IYD, JAK1, JARID2, JOSD2, JRK, KALRN, KAT6A, KAZALD1, KCNB1, KCNB2, KCNC1, KCNG2, KCNH1, KCNIP4, KCNN1, KCNS3, KCNT1, KCNV1,
KCTD12, KDM3A, KDM6B, KDR, KIAA0232, KIAA0825, KIAA2013, KIF26A, KIF26B, KIF27, KIZ, KLF10, KLHL26, KLHL38, KLK4, KLK5, KREMEN2, KRT23, LAMC1, LARP1B, LBP, LBR, LCK, LCLAT1, LDLR,
LEF1, LGR6, LHX5, LIN28A, LIN9, LIPC, LITAF, LMAN1, LMBR1L, LMF1, LMNTD2, LMOD2, LRCOL1, LRRC4B, LRRC55, LRRC8E, LSP1, LTA4H, LTBP1, LTBP4, LTC4S, LYPD8, LYPLAL1, MAB21L4, MAD1L1,
MAGI3, MAML3, MARK4, MATCAP2, MAZ, MB, MB21D2, MCL1, MCM5, MCPH1, MCRIP1, MDGA1, ME1, MEAK7, MED13L, MED17, MEIS3, MEIS3P1, MEIS3P2, MELTF, MERTK, MICALL2, MINDY2, MINK1, MKNK2,
MLLT10, MLLT3, MLLT6, MMEL1, MMP17, MOB2, MPRIP, MRC2, MREG, MRPL15, MRPL23, MRPS12, MRPS9, MSI2, MSL1, MSRB2, MTAP, MTERF2, MTIF3, MUC6, MVP, MYCL, MYCLP1, MYF6, MYLK4,
MYO16, MYO1C, MYO1D, MYO6, MYT1L, N4BP2L1, NAB1, NAV1, NBN, NCOR2, NECAB3, NEDD4L, NES, NEU4, NEUROD6, NFAM1, NFATC1, NFATC4, NFE2L2, NFIX, NID1, NIPA1, NKX6-2, NKX6-3, NLRP5,
NME1-NME2, NME2, NME2P1, NMRK2, NOL3, NOL4, NOL4L, NOTCH2, NOTCH3, NR2F1, NRAS, NRDE2, NRXN1, NSDHL, NSMF, NT5C2, NTMT1, NTNG2, NUCB1, NUDT12, NUDT14, NUDT5, NUP155, NXN, OCSTAMP,
ODF1, ONECUT3, OPRL1, OR2M2, OR2M3, OR2M5, OR2M7, OR2V1, OR4C12, OR4C46, OSBPL11, OSBPL3, OXSR1, P3H3, PAFAH1B1, PAICS, PAIP2, PAK1, PAK5, PAM, PAQR4, PAQR5, PARD3, PARP12, PARP16,
PATZ1, PBX1, PBX3, PCDH11X, PCDH11Y, PCLO, PCNT, PCNX1, PDCD6IP, PDE3A, PDE4A, PDE4D, PDP2, PECAM1, PERM1, PEX1, PEX12, PEX5, PGBD5, PGRMC2, PHF1, PHIP, PHKB, PHLDA3, PIAS1,
PID1, PLAC1, PLB1, PLCB4, PLCH2, PLK5, PLXNA4, PLXNB2, PMEPA1, PMF1, PMF1-BGLAP, PODXL, POGZ, POLE, PPP1R12B, PPP1R1B, PPP2R2A, PPP2R3A, PPP2R5C, PPP6R1, PPRC1, PRDM15, PRDX4, PRELP, PREP,
PROSER2, PROZ, PRR22, PRR5L, PRRC2A, PRSS12, PRTN3, PSIP1, PSMB1, PSMC3, PSMD14, PSMG1, PSPC1, PTCH1, PTER, PTMA, PTMS, PTPRF, PTPRG, PTPRN2, PTPRQ, PTPRS, PUM2, PUSL1, PXDN,
PYROXD2, RAB11FIP3, RAB6B, RABGAP1L, RAI14, RALGPS2, RALYL, RANBP2, RASA3, RASA4, RASA4B, RBBP9, RBFOX1, RBFOX3, RBM19, RBMS1, RC3H1, RCC1, RECQL4, RESP18, RFC5, RFX3, RFX7, RFX8, RGMB,
RGS12, RGS18, RHBDD2, RIMS2, RIN2, RNF121, RNF208, RNF223, RNF224, RNF38, ROCK1, ROCK2, RPA2, RPN1, RRM2B, RUNX1T1, RXRA, RYR2, S100PBP, SACK1D, SACK1F, SALL3, SAMD1, SBK3, SBNO2,
SCAF11, SCAF4, SCARB1, SCFD1, SCGB3A1, SCIMP, SCRT1, SDR9C7, SECISBP2, SEPTIN5, SERPINE3, SETMAR, SFSWAP, SGCA, SGCZ, SH2B2, SH2D4A, SH2D6, SH3TC1, SH3YL1, SHISA5, SHOX2, SHROOM4, SIX3, SKIDA1,
SLC10A2, SLC16A8, SLC19A1, SLC22A23, SLC25A30, SLC25A46, SLC25A51, SLC25A52, SLC29A4, SLC2A12, SLC2A13, SLC2A6, SLC30A10, SLC4A10, SLC4A3, SLC7A1, SLC8A1, SLC8A2, SLC9A8, SLCO4C1, SLIT2, SMAD2, SMOC1, SMOC2, SNORC,
SNRPN, SNTB1, SNURF, SNX16, SNX18, SNX27, SNX9, SORT1, SOX18, SP3, SPATC1L, SPIN4, SPINK2, SPON1, SPON2, SPRY2, SPRY3, SPSB1, SQSTM1, SRSF9, SSBP2, SSTR3, STAG1, STAG2, STAT1,
STAU2, STEAP1, STEAP1B, STEAP4, STK3, STK32A, STMN3, STON1, STON1-GTF2A1L, STXBP5L, SULF1, SULT4A1, SUZ12, SWAP70, SYNCRIP, SYNDIG1, SYNGAP1, TAF2, TANK, TBXAS1, TC2N, TCEA2, TCP11L2, TDRKH, TENT4A,
TENT5B, TFAP2C, TH, THBS2, THOC3, THUMPD2, TIMM44, TINCR, TLE1, TLE2, TLK2, TLR5, TMC2, TMEM120B, TMEM132E, TMEM161B, TMEM170B, TMEM181, TMEM242, TMEM50B, TMEM63C, TMEM65, TMEM67, TMLHE, TNFSF13B,
TNFSF18, TOMM70, TOP2B, TOR4A, TP53BP2, TP53INP2, TPD52L1, TPK1, TPO, TPRA1, TPTE, TPTE2, TRAPPC3, TRAPPC9, TRERF1, TRIB1, TRIM13, TRIM42, TRIM62, TRIM8, TRIML1, TRIML2, TRO, TRPA1, TSHZ2,
TSN, TSPAN31, TSPAN7, TSR3, TSSK1A, TSSK1B, TUBA1C, TUSC1, TUT4, UBE2I, UBE2R2, UBE2V2, UBIAD1, UBL3, UBQLN4, UBTD1, UBTD2, UGT2B10, UGT2B11, UGT2B15, UGT2B17, UGT2B28, UGT2B4, UGT2B7, UMAD1,
UNC45B, UNCX, UPP1, UROD, USO1, USP22, UTP3, VAC14, VAV2, VAV3, VPS13B, VPS51, WASF2, WDR33, WDR70, WDR74, WIZ, WNT3A, WSCD1, WTIP, WWOX, XIAP, YWHAQ, YWHAZ, ZBTB10,
ZBTB35, ZBTB7B, ZC3H10, ZC3H11A, ZC3H11B, ZCCHC10, ZFAND3, ZFHX2, ZFP36L1, ZFP36L2, ZFP92, ZFPM1, ZFPM2, ZFTA, ZFYVE28, ZHX1, ZIC2, ZIC3, ZMAT3, ZMIZ2, ZNF236, ZNF267, ZNF280D, ZNF322, ZNF467,
ZNF532, ZNF704, ZNF768, ZNF786, ZNF836, ZNF841, ZNG1A, ZNG1B, ZNG1C, ZNG1E, ZNG1F, ZRANB3

Gene list: PMC7378211-41598 2020 69015 MOESM3 ESM.xlsx-EWS-WT1 Rep1 Testp-7 annotatedp-Nearest Ensembl WT1
Study: PMC7378211
